ADGRG2 (Homo sapiens): relations recorded in curated interaction databases

ADGRG2 interacts with ADRA1B (HPRD) [PMID 15174051]; AGA (HPRD) [PMID 15174051]; AHSG (HPRD) [PMID 15174051]; ALB (HPRD) [PMID 15174051]; AMPD3 (HPRD) [PMID 15174051]; AP1M1 (HPRD) [PMID 15174051]; AP4E1 (HPRD) [PMID 15174051]; APOA1 (HPRD) [PMID 15174051]; APOA2 (HPRD) [PMID 15174051]; APOA4 (HPRD) [PMID 15174051]; APOC1 (HPRD) [PMID 15174051]; APOC2 (HPRD) [PMID 15174051]; APOC3 (HPRD) [PMID 15174051]; APOE (HPRD) [PMID 15174051]; ARFGEF1 (BioGRID) [PMID 33961781]; ATM (BioGRID/HPRD) [PMID 15174051, 33961781]; BBC3 (HPRD) [PMID 15174051]; BMI1 (HPRD) [PMID 12167701]; CABLES1 (HPRD) [PMID 15174051]; CAMTA1 (HPRD) [PMID 15174051]; CBX4 (HPRD) [PMID 12167701]; CDC45 (HPRD) [PMID 15174051]; CDCP1 (HPRD) [PMID 15174051]; CEP44 (HPRD) [PMID 15174051]; CERS6 (BioGRID) [PMID 33961781].
ADGRG2 interacts with CFAP69 (BioGRID) [PMID 33961781]; CFB (HPRD) [PMID 15174051]; CFD (HPRD) [PMID 15174051]; CFH (HPRD) [PMID 15174051]; CHKB (HPRD) [PMID 15174051]; CLCA2 (HPRD) [PMID 15174051]; CNOT1 (HPRD) [PMID 15174051]; CRB1 (HPRD) [PMID 15174051]; CROT (HPRD) [PMID 15174051]; CST3 (HPRD) [PMID 15174051]; CTSL (HPRD) [PMID 15174051]; DCD (HPRD) [PMID 15174051]; DERL1 (HPRD) [PMID 15174051]; DGKG (HPRD) [PMID 15174051]; DICER1 (HPRD) [PMID 15174051]; DMD (HPRD) [PMID 15174051]; F2 (HPRD) [PMID 15174051]; F7 (HPRD) [PMID 15174051]; FGA (HPRD) [PMID 15174051]; FN1 (HPRD) [PMID 15174051]; GABBR1 (HPRD) [PMID 15174051]; GARIN5B (HPRD) [PMID 15174051]; GCN1 (HPRD) [PMID 15174051]; GFAP (HPRD) [PMID 15174051]; GJC2 (HPRD) [PMID 15174051].
ADGRG2 interacts with GMIP (BioGRID) [PMID 33961781]; GPR50 (BioGRID) [PMID 33961781]; GPR89A (BioGRID) [PMID 33961781]; GPR89B (BioGRID) [PMID 33961781]; GRAP2 (HPRD) [PMID 15174051]; GSN (HPRD) [PMID 15174051]; HP (HPRD) [PMID 15174051]; HPX (HPRD) [PMID 15174051]; HSPA1A (HPRD) [PMID 12167701]; HSPA1B (HPRD) [PMID 12167701]; IGDCC4 (HPRD) [PMID 15174051]; IGHG1 (HPRD) [PMID 15174051]; IGKC (HPRD) [PMID 15174051]; INTS1 (BioGRID) [PMID 33961781]; ITGA2 (HPRD) [PMID 15174051]; ITGB5 (HPRD) [PMID 15174051]; ITIH1 (HPRD) [PMID 15174051]; JARID2 (HPRD) [PMID 15174051]; KCNMA1 (HPRD) [PMID 15174051]; KLK3 (HPRD) [PMID 15174051]; KRT1 (HPRD) [PMID 15174051]; KRT10 (HPRD) [PMID 15174051]; KRT13 (HPRD) [PMID 15174051]; KRT14 (HPRD) [PMID 15174051]; KRT16 (HPRD) [PMID 15174051].
ADGRG2 interacts with KRT5 (HPRD) [PMID 15174051]; KRT6A (HPRD) [PMID 15174051]; KRT6B (HPRD) [PMID 15174051]; KRT9 (HPRD) [PMID 15174051]; LAT (HPRD) [PMID 15174051]; LDB3 (HPRD) [PMID 15174051]; MIA2 (HPRD) [PMID 15174051]; MYL4 (HPRD) [PMID 15174051]; NCOA3 (HPRD) [PMID 15174051]; NLRC4 (HPRD) [PMID 15174051]; NPHS1 (HPRD) [PMID 15174051]; OBSL1 (HPRD) [PMID 15174051]; OR2T6 (HPRD) [PMID 15174051]; OR3A2 (HPRD) [PMID 15174051]; OR8D2 (HPRD) [PMID 15174051]; PALB2 (HPRD) [PMID 15174051]; PCDH1 (HPRD) [PMID 15174051]; PCED1B (HPRD) [PMID 15174051]; PDE4B (HPRD) [PMID 15174051]; PDZRN4 (HPRD) [PMID 15174051]; PEG3 (HPRD) [PMID 15174051]; PF4V1 (HPRD) [PMID 15174051]; PHC1 (HPRD) [PMID 12167701]; PHC2 (HPRD) [PMID 12167701]; PLA2G4F (HPRD) [PMID 15174051].
ADGRG2 interacts with PLAG1 (HPRD) [PMID 15174051]; POU6F2 (HPRD) [PMID 15174051]; PPBP (HPRD) [PMID 15174051]; PRG4 (HPRD) [PMID 15174051]; PRSS3 (HPRD) [PMID 15174051]; QTRT2 (HPRD) [PMID 15174051]; RANBP2 (HPRD) [PMID 15174051]; RANBP3 (HPRD) [PMID 15174051]; RESF1 (HPRD) [PMID 15174051]; RIF1 (BioGRID) [PMID 33961781]; RING1 (HPRD) [PMID 12167701]; RLF (HPRD) [PMID 15174051]; RNASEL (HPRD) [PMID 12167701]; RNF2 (HPRD) [PMID 12167701]; RYR2 (HPRD) [PMID 15174051]; SACS (HPRD) [PMID 15174051]; SCAF1 (HPRD) [PMID 15174051]; SCMH1 (HPRD) [PMID 12167701]; SCN5A (HPRD) [PMID 15174051]; SEC61B (HPRD) [PMID 15174051]; SEMA6C (HPRD) [PMID 15174051]; SERPING1 (HPRD) [PMID 15174051]; SETX (HPRD) [PMID 15174051]; SGO2 (HPRD) [PMID 15174051]; SH3BP5 (HPRD) [PMID 15174051].
ADGRG2 interacts with SLA2 (HPRD) [PMID 15174051]; SLC1A5 (HPRD) [PMID 15174051]; SLC25A13 (HPRD) [PMID 15174051]; SLC7A3 (BioGRID) [PMID 33961781]; SLC9A8 (HPRD) [PMID 15174051]; SMARCA5 (HPRD) [PMID 12167701]; SORBS3 (HPRD) [PMID 15174051]; SPAST (HPRD) [PMID 15174051]; SPATA31A7 (HPRD) [PMID 15174051]; ST13 (HPRD) [PMID 15174051]; THRAP3 (HPRD) [PMID 15174051]; TIAM1 (HPRD) [PMID 15174051]; TLN2 (HPRD) [PMID 15174051]; TMEM115 (HPRD) [PMID 15174051]; TNIP2 (BioGRID) [PMID 27609421]; TRAPPC11 (HPRD) [PMID 15174051]; TSC22D1 (HPRD) [PMID 15174051]; TTN (HPRD) [PMID 15174051]; TTPAL (HPRD) [PMID 15174051]; TTR (HPRD) [PMID 15174051]; TUBGCP4 (BioGRID) [PMID 33961781]; ZNF232 (HPRD) [PMID 15174051]; ZNF292 (HPRD) [PMID 15174051].